ERBB4 signaling pathway (GO:0038130)
Mus musculus, miEAA, GO Annotations indirect mature

microRNAs (10):
mmu-miR-146a-3p, mmu-miR-17-5p, mmu-miR-329-3p, mmu-miR-340-5p, mmu-miR-3473c, mmu-miR-362-3p, mmu-miR-466f-3p, mmu-miR-466i-3p, mmu-miR-466q, mmu-miR-7b-5p
